# autosomal recessive intellectual developmental disorder 42

Organism: Homo sapiens
Source: Rat Genome Database disease ontology annotations
Evidence codes: IAGP association of genotype and phenotype

Genes annotated directly (1):
- PGAP1 (post-GPI attachment to proteins inositol deacylase 1): IAGP from ClinVar; IAGP from OMIM; IAGP from ClinVar PMID:17711852; 4 more

Identifier: DOID:9006299
Synonyms: GLYCOSYLPHOSPHATIDYLINOSITOL BIOSYNTHESIS DEFECT 9; GPIBD9; INTELLECTUAL DISABILITY, AUTOSOMAL RECESSIVE 42; Mental Retardation, Autosomal Recessive 42; MRT42; NEDDSBA
Parent terms: is a autosomal recessive intellectual developmental disorder; is a Glycosylphosphatidylinositol Deficiency
